Organism: Mus musculus
Source: UniBind robust binding sites (part 2 of 5)
Method: ChIP-seq peaks with a well-placed motif match, within 1000 bases of a transcription start site; from most of the collection's experiments

Genes with a site, most supported first, continued:
Aste1, Nek11, Rrp9, Mon1a, Gmppb, Slc26a6, Pfkfb4, Gm38004, ENSMUSG00000052724, ENSMUSG00000098127, Gm47097, Higd1a, ENSMUSG00000111079, Tcaim, 1110059G10Rik, Kif15, ENSMUSG00000110834, 2010315B03Rik, Tfe3, Wdr13, Rbm3, Rbm3os, Tbc1d25, Uxt, A230072C01Rik,
Zfp182, Elf4, AW822252, Mtm1, Emd, Fam50a, Ikbkg, F8, Fundc2, Mir223hg, Sh3bgrl, Phf8, Mbtps2, Sh3kbp1, Ctps2, Tmsb4x, Tlr7, Uty, Ddx3y, Adhfe1, Lactb2, Ube2w, Osgepl1, Ankrd44, Stradb,
Trak2, Fam117b, Nbeal1, Cyp20a1, Gm37931, Cyp27a1, Cnppd1, Retreg2, Pid1, Cab39, Ugt1a7c, Gm15372, Arl4c, Fam174a, ENSMUSG00000100247, Gm29454, Gm37772, Pfkfb2, Gm37084, Ikbke, Chit1, Ube2t, Stx6, Zbtb37, Gm16548,
Creg1, Hsd17b7, 3110045C21Rik, Tomm40l, Arhgap30, ENSMUSG00000094668, Ifi204, Sde2, Wdr26, ENSMUSG00000094131, Aig1, Ccdc28a, ENSMUSG00000096977, Arfgef3, Gm32926, Ifngr1, Pde7b, Sgk1, Mir6905, Cenpw, Tspyl4, Gm16364, Amd1, Scml4, Gm49339,
Lilrb4b, ENSMUSG00000112766, Sar1a, ENSMUSG00000112581, Rhobtb1, A930033H14Rik, Mif, Sumo3, Gm49325, Fam174c, Pias4, Txnrd1, Chst11, Gm40723, Tcp11l2, Ric8b, Bpifc, Slc25a3, Nedd1, Gm47669, Dusp6, Gm19233, Gm15666, Rab21, Lyz2,
Cpsf6, Irak3, Gns, Gm35696, Gm35865, Tspan31, A730063M14Rik, R3hdm2, Ptges3, Gm23241, Rpl41, Gm11944, Tcn2, Osm, Ddx56, ENSMUSG00000086839, Purb, Pus10, Pex13, ENSMUSG00000085772, Pank3, Ublcp1, Mgat1, Hspa4, Aff4,
Slc22a4, Larp1, Zfp692, Guk1, Usp22, Ulk2, Ubb, ENSMUSG00000087058, Nlgn2, Tmem256, Gps2, Dvl2, Nlrp1b, Spns3, Zzef1, Cyb5d2, Pafah1b1, Mir132, Mir212, Mir3971, Ssh2, Rab34, Ift20, Tnfaip1, Rab11fip4os1,
ENSMUSG00000084969, Psmd11, Slfn4, ENSMUSG00000064856, Ap2b1, Vmp1, Ptrh2, ENSMUSG00000095969, Srsf1, Gm11508, Msi2, C030037D09Rik, Trim25, Mycbpap, Zfp652os, Snf8, Plxdc1, Atp6v0a1, Naglu, Mlx, Rnd2, Lsm12, Plekhm1, Gm22000, Pecam1,
Milr1, Gm11714, Unk, Mfsd11, Srsf2, 5033421B08Rik, 9130015A21Rik, Heatr5a, Mipol1, Prps1l3, Atl1, Map4k5, Snapc1, Churc1, Pals1, Vti1b, Acot4, ENSMUSG00000113475, Rnf113a2, Fcf1, Arel1, Acyp1, Nek9, Ahsa1, ENSMUSG00000106561,
Gm48873, Lyset, Moap1, Atg2b, Gskip, Setd3, Ccnk, Eif5, Gpr132, Ighv1-47, Rapgef5, Sp4, Sp8, Klf6, Pitrm1, Pfkp, Gm28155, Gm48783, AW209491, Sfrp4, Zfp184, Gm11280, H4c8, Gm11335, H3c7,
H2bc9, Gm47065, Tubb2b, ENSMUSG00000114732, Bloc1s5, Gm47400, Zfp169, ENSMUSG00000053181, ENSMUSG00000097375, Gm37238, Cenpp, Nol8, Gadd45g, Sfxn1, Hk3, Caml, B230219D22Rik, ENSMUSG00000113257, Zfp874a, Gm38307, Zfp874b, Zfp738, Zfp273, Mrpl36, Ell2,
ENSMUSG00000114125, Fam151b, Gm47851, ENSMUSG00000042590, 3830408C21Rik, Zswim6, ENSMUSG00000114775, Gpbp1, Plpp1, Zbtb35, Cep15, Gm49355, Atxn7, Rarb, Gm48162, Rpl15, Nkiras1, Lrmda, Prkcd, Ddhd1, Mir5131, Gm49256, Tox4, Rab2b, Rem2,
Lats2, Gm49361, ENSMUSG00000090881, Cdadc1, Tnfrsf19, Fdft1, Ptk2b, ENSMUSG00000114621, Sorbs3, Fhip2b, Tsc22d1, Gm49001, Mir5130, Kctd12, Dock9, Golph3, 1810049J17Rik, Pabpc1, Ntaq1, Tyw2, Asap1, Efr3a, ENSMUSG00000116289, Adck5, Txn2,
Cyth4, Cdc42ep1, Triobp, Mief1, Xpnpep3, St13, Tef, Pheta2, n-R5s41, Pnpla3, Mir6392, Hdac10, Twf1, Tuba1a, Gm49450, Cox14, Pcbp2, Crebbp, Nagpa, Ciita, ENSMUSG00000093897, Bfar, Pphln1-ps1, Yars2, Fgd4,
Ess2, Polr2h, Liph, Tra2b, ENSMUSG00000116946, ENSMUSG00000116617, Dlg1, Ncbp2, Ncbp2as2, Pcyt1a, Wdr5b, Fam162a, Mix23, Polq, Pla1a, Gm9968, Atg3, Slc35a5, Cldnd1, Gm49704, Il10rb, Psmg1, Lix1, Zfp51, Gm49691,
9330136K24Rik, Hcfc1r1, Thoc6, Tnfrsf12a, Srrm2, Prss30, Pkd1, Msrb1, Pim1, Gm50240, Cyp4f41-ps, Zfp472, Abhd16a, Csnk2b, Gpank1, H2-D1, H2-Q4, ENSMUSG00000079505, ENSMUSG00000092317, Trim26, Cenpq, Mmut, Gtpbp2, Tjap1, Tbcc,
Uhrf1, Adgre1, ENSMUSG00000073374, Gm9320, Smchd1, Gm1976, ENSMUSG00000117359, Usp14, Ttc39c, ENSMUSG00000117573, Rnf138, Wdr33, Mir6361, Ube2d2a, Sra1, Dele1, 1700086O06Rik, Fem1c, 1700044K03Rik, Tnfaip8, ENSMUSG00000086600, Zfp608, Gm4221, Smim3, Dctn4,
Wdr7, Ier3ip1, ENSMUSG00000117732, Slc66a2, Nfatc1, Gm30889, Tmx3, Gm45871, Ndufs8, Pold4, Rbm14, Gm21992, Gm31166, Map3k11, Pcnx3, Cdca5, Zfpl1, Men1, Prdx5, Gm25855, ENSMUSG00000108414, Nxf1, Fth1, Dagla, Ms4a12,
Ms4a7, Patl1, Pabir1, Cd274, Myof, Blnk, Tm9sf3, Marveld1, Oga, Xpnpep1, Gm50440, Sfxn4, Phyh, Optn, ENSMUSG00000087485, Snhg7os, AA645442, Olfm1, Ralgds, Cercam, Zbtb43, Rc3h2, Gm13556, Ppp6c, ENSMUSG00000086603,
Baz2b, Rbms1, Gm13616, Scrn3, Cirsr, Wipf1, ENSMUSG00000086813, Itga4, Mtch2, Dgkz, ENSMUSG00000096764, Ciao1, Tmem127, Fahd2a, Gm29010, ENSMUSG00000103532, Ckap2l, Gm14023, Il1b, ENSMUSG00000081888, Crls1, Gm14104, Tm9sf4, Procr, Mmp24os1,
Phf20, Ywhab, Slpi, Zfp335, Zfp335os, Zmynd8, Cse1l, Cebpb, Rab22a, Ppp4r1l-ps, Gnas, ENSMUSG00000084033, Prpf6, Il7, Mynn, Skil, Ccna2, 1700017G19Rik, Plk4, Rab33b, Gm38160, Gm30074, 6430573P05Rik, Trim2, Fcrl1,
Prcc, Mef2d, Khdc4, Krtcap2, Shc1, Chtop, Psmd4, Pip5k1a, Ecm1, ENSMUSG00000097041, Gm43066, Gm43070, Prpf38b, Dbt, F3, Gm43823, Snora24, ENSMUSG00000104960, Cyp2u1, ENSMUSG00000097761, Ints12, Gstcd, H2az1, ENSMUSG00000105676, Gm43724,
Sh3glb1, 4930555A03Rik, Sdcbp, Pdp1, 1700123M08Rik, Pip4p2, 4930480G23Rik, Fbxl4, Tesk1, Rnf38, Ccdc180, Trmo, ENSMUSG00000098518, ENSMUSG00000080850, ENSMUSG00000073843, Fkbp15, ENSMUSG00000088367, Haus6, Mysm1, ENSMUSG00000086251, Acot11, Orc1, Prpf38a, Nrdc, Kdm4a,
Hyi, Trit1, Iqcc, Txlna, ENSMUSG00000073753, Laptm5, Mecr, Eya3, Tmem222, Epha2, Hspb7, Vps13d, Miip, Fv1, Srm, Slc25a33, H6pd, Gm13645, Kcnab2, Mib2, Tmem240, 1500002C15Rik, Dvl1, Abcb1b, Gm5106,
5031425E22Rik, Insig1, Gm26608, Eif2b4, Snx17, ENSMUSG00000106950, Fam53a, ENSMUSG00000097271, Trmt44, Grpel1, 2210406O10Rik, Wdr1, Ncapg, 1600023N17Rik, Rell1, C030018K13Rik, Ugdh, Rhoh, Rbm47, Tmem33, ENSMUSG00000072852, Utp3, Gm9958, Cxcl2, Scarb2,
Ccng2, Gm9484, Cds1, Nudt9, Gm43545, ENSMUSG00000097877, Ccdc18, Tmed5, Mir7028, Rplp0, Bicdl1, Gm14508, Acad10, Brap, Mir8115, Diablo, Vps33a, Kmt5a, Gtf2h3, Eif2b1, Gm32585, Lat2, Fis1, Plod3, Znhit1,
Mepce, Zcwpw1, Zscan21, Micall2, Gm15409, ENSMUSG00000108207, Tfec, ENSMUSG00000098567, ENSMUSG00000098874, Agbl3, Nup205, Zyx, Cul1, ENSMUSG00000052241, Lrrc61, Zfp775, Osbpl3, Hpgds, ENSMUSG00000108371, 2310069B03Rik, 1700003E16Rik, Wdr54, Nagk, Timcc, Slc6a6,
Eogt, Arl6ip5, Tmcc1, Washc2, 9530062K07Rik, Gm18485, Pex5, Ptpn6, Eno2, Cops7a, Zfp384, Ing4, Gm44597, ENSMUSG00000101191, Clec12a, Magohb, Gm44958, Gm43982, Wbp11, BC049715, Aebp2, Sinhcaf, ENSMUSG00000085355, Amn1, Rps9,
Pira12, Zfp524, Fiz1, Gm44973, U2af2, Zscan18, Zfp541, Prkd2, ENSMUSG00000108854, Pou2f2, Erf, Megf8, Egln2, Sertad3, Akt2, Plekhg2, Zfp36, Map4k1, Zfp940, Gm26554, Cox7a1, Nfkbid, Lsr, Fam187b, Cebpa,
Gm45091, Nudt19, ENSMUSG00000097509, Zfp788, Zfp715, Josd2, Emc10, Garin5a, Scaf1, ENSMUSG00000076036, Gm45737, Nsmce3, Gm44668, Gm44686, Fanci, Unc45a, Gm45220, Tmem126b, Rps3, Snord15a, Rab6a, Rhog, Or51r1, ENSMUSG00000052749, B430319F04Rik,
Rnf141, ENSMUSG00000087621, Snord14a, Rps13, Gm44777, Thumpd1, Atxn2l, Hirip3, Zfp747, Fgfr2, Ctbp2, Lrrc27, Stk32c, Gm45328, Lsp1, 4833411C07Rik, ENSMUSG00000109291, ENSMUSG00000110178, Trappc11, Palld, Marchf1, Gm32568, Slc18a1, Cope, Ddx49,
Tpm4, Smarca5, Nod2, Crnde, Cmtm3, Tsnaxip1, Ranbp10, Dpep2, Nfatc3, Ddx19a, ENSMUSG00000084808, Cmc2, Cenpn, ENSMUSG00000104484, Taf5l, Gm16237, ENSMUSG00000110498, Mmp27, Dnmt1, Fdx2, Gm49373, Cdkn2d, Matcap2, Dcps, Gm48127,
Gm26306, Gm48840, Nxpe1-ps, Gm5617, Rbm7, Commd4, Ppcdc, Ulk3, Stoml1, Adpgk, Lrrc49, 2300009A05Rik, Plekho2, Usp3, Gtf2a2, Gm38111, Cdc50a, 4930429F24Rik, Bcl2a1d, Gm37560, Bcl2a1b, Gm29094, Gk5, Cep70, Gm38327,
Mapkapk3, Ip6k1, 4930535L15Rik, Rhoa, Tcta, Camp, Ubp1, Bcl2a1c, Slc25a38, Rpsa, Gm47117, Wdr45, Gm45208, Atp6ap2, 5730405O15Rik, Cfp, Wdr44, Rpl39, Cul4b, Idh3g, Ssr4, Gab3, Gm14742, Yipf6, Ogt,
Ercc6l, Armcx3, Acot9, Gm1720, Dst, Cox5b, Gm38115, AI597479, Tgfbrap1, Stat4, Ccdc150, Mob4, Aox1, Cflar, Klf7, Ccnyl1, 2810408I11Rik, Plekhm3, Gm28818, ENSMUSG00000093843, Rufy4, Ap1s3, Hjurp, Hdac4, Capn10,
Stk25, Gm28536, Bcl2, Tmem37, Mapkapk2, Nucks1, Rgs2, Rgs18, Gm29291, Gm37648, Gm37731, Gm24988, Klhl20, Gm16587, Sh2d1b1, Dusp12, Gm26620, Mir7683, Ifi207, Ifi203, ENSMUSG00000081214, Vash2, Gm38161, A330023F24Rik, Zc3h12d,
Sash1, Fbxo30, ENSMUSG00000097007, Gm48546, Hbs1l, ENSMUSG00000097107, ENSMUSG00000097705, Mir7663, Gm26564, Tube1, Fam229b, ENSMUSG00000112212, Lilrb4a, ENSMUSG00000112843, Aifm2, Gm31763, Ipmk, Slx9, Rnf126, Timm13, Gadd45b, Cactin, Gm16104, Sirt6, Zfp938,
Gm38560, Gm34921, ENSMUSG00000112082, Gm34983, Tmtc2, Gm15663, ENSMUSG00000112301, Tbk1, Mettl1, Eef1akmt3, Gm48815, Kremen1, Urgcp, Spred2, Peli1, Cct4, Psme4, Rack1, Gm25296, Ppp2ca, Vdac1, Slc22a5, Rapgef6, ENSMUSG00000081107, Mrpl22,
Cops3, B9d1, ENSMUSG00000060808, Pmp22, Bcl6b, Pelp1, Zmynd15, Cxcl16, Slc25a11, Rnf167, Ankfy1, Cluh, Myo1c, Eral1, Gm11496, Rsad1, Rab5c, Snord104, Gm22711, ENSMUSG00000105884, Cd300a, Nat9, Chmp6, Arhgdia, ENSMUSG00000102881,
Ccdc57, Fn3krp, Rab10os, Rab10, Wdcp, E2f6, Rsad2, Trappc12, Dus4l, Cog5, F730043M19Rik, ENSMUSG00000113792, Ahr, Gm48236, Lrrc72, Agmo, Cfl2, ENSMUSG00000113209, Pnn, Mia2, Klhdc2, ENSMUSG00000112950, Wdr89, Zbtb1, Zbtb25,
Max, Arg2, Zfp36l1, Fam161b, Coq6, Entpd5, Bbof1, Fos, Noxred1, Kcnk10, Spata7, Dglucy, Gm25203, Gm26912, Trmt61a, 5033406O09Rik, Cep170b, Ighv8-6, ENSMUSG00000097009, H2bc8, H2ac8, ENSMUSG00000104771, E2f3, Gm17083, Gm47150,
ENSMUSG00000114800, Tbc1d7, Nfil3, Ubqln1, Gm47603, Prxl2c, Zfp87, Gm26965, D030007L05Rik, Pdcd6, ENSMUSG00000114372, Ccnh, Atg10, Jmy, Polk, Cert1, Gm35215, Kdg4, Rgs7bp, Gm18945, Mrps16, Gm32307, Zmiz1, Gm47920, ENSMUSG00000114553,
Bap1, Phf7, Hacl1, Btd, Gm49387, Wdhd1, Socs4, Gm49150, Gm49004, Ktn1, Rnase4, Ang, Slc39a2, Mrpl52, Pck2, Sacs, ENSMUSG00000099039, Ctsb, Gm26225, Bnip3l, Htr2a, Acod1, Cldn10, Oxct1, ENSMUSG00000088749,
Nup155, Sub1, Mtdh, Pvt1, ENSMUSG00000098998, Phf20l1, Peg13, Top1mt, Zc3h3, Ccdc166, Myh9, Ift27, Gm49694, Ddx17, Gm17597, Smdt1, Poldip3, Rnu12, Tspo, Samm50, Snora2b, Gm16537, Pou6f1, Gm49492, Tamalin,
A330009N23Rik, Prr13, Dnaja3, Rsl1d1, 2610020C07Rik, Cdc45, Ufd1, Alg3, Eef1akmt4, Eef1ece2, Senp5, Nrros, Tm4sf19, Ift57, Tiam1, Dyrk1a, Tfb1m, 1700102H20Rik, 3300005D01Rik, Serac1, Gtf2h5, Tulp4, Mpc1, Prkn, Pacrg,
Uqcc4, Unkl, Wdr90, Rab40c, ENSMUSG00000118107, Gm50295, Anks1, Rpl10a, Gm49889, Cmtr1, Hsf2bp, Rrp1b, H2-DMa, Psmb8, ENSMUSG00000083522, Rnf5, Bag6, Atp6v1g2, Nfkbil1, ENSMUSG00000092219, Ppp1r18, Gnl1, Prr3, H2-T10, ENSMUSG00000092277,
ENSMUSG00000092240, ENSMUSG00000092457, H2-M3, Mad2l1bp, Cnpy3, Mocs1, Gm20540, Yju2, Gm16712, Trip10, Fer, Arhgap28, Ndc80, Mettl4-ps1, Nlrc4, Fez2, Atl2, Eml4, Prepl, Camkmt, Ttc7, 4833418N02Rik, Gm4832, Gm20939, Thoc1,
Gm50063, ENSMUSG00000097413, Etf1, Diaph1, Arap3, Rnf14, Gm23205, 4930503L19Rik, Stard6, Cxxc1, Atp9b, Tcirg1, Ndufv1, Cdk2ap2, ENSMUSG00000097233, Rin1, Efemp2, Gm50315, ENSMUSG00000098462, ENSMUSG00000098986, ENSMUSG00000043488, Neat1, Sac3d1, Trmt112, Fermt3,
Mark2, Gm50139, Zp1, Dtx4, Tle4, Cdc37l1, A930007I19Rik, Rnls, Stambpl1, Ch25h, Gm26902, Lipa, Hhex, Zdhhc16, Exosc1, Elovl3, Sh3pxd2a, ENSMUSG00000092966, Itprip, Dusp5, Gm50394, Shoc2, Bbip1, Meig1, Gm37851,
4930426L09Rik, Pip4k2a, Arhgap21, Tubb4b, Surf2, Surf1, Rapgef1, Set, Phyhd1, Uck1, Lrsam1, Angptl2, Hspa5, Fbxw2, Phf19, Stom, Nr6a1, ENSMUSG00000084938, 4930555B11Rik, Wdsub1, Nostrin, Fastkd1, Gm13632, Ssrp1, P2rx3,
Fnbp4, Gm13778, Hsd17b12, Fmn1, ENSMUSG00000085448, Arhgap11a, Rpusd2, Mapda, Lcmt2, Trim69, Bloc1s6os, Bloc1s6, Sppl2a, Snrnp200, 1810024B03Rik, Lzts3, Sec23b, Thbd, Sdcbp2, Eif6, Gm16098, Dlgap4, 4930405A21Rik, ENSMUSG00000074629, Dsn1,
Mafb, Ift52, Acot8, Zswim3, Ddx27, Ube2v1, Cass4, Zbp1, Psma7, Ss18l1, Zc2hc1a, Pde7a, Intu, Larp1b, Gm3513, Gask1b, ENSMUSG00000102191, Cd1d2, Arhgef2, ENSMUSG00000104333, 1500004A13Rik, Adam15, Gm15417, Pygo2, Pmvk,
Gm43554, Bola1, H2ac18, Gm20634, Bcl9, Prkab2, Sike1, Hipk1, Magi3, St7l, Capza1, Cttnbp2nl, Or11i1, Snx7, Sec24d, Ostc, Metap1, 4930503B20Rik, Ankrd13c, Dpy19l4, Manea, C9orf72, ENSMUSG00000084828, Ubap2, Glipr2,
Grhpr, Xpa, Ecpas, Rnf183, Orm2, Tle1, Rraga, Cdkn2b, Junos, Atg4c, ENSMUSG00000095676, Zfp69, Ppt1, Cap1, Csf3r, Oscp1, Stx12, Man1c1, Clic4, Mir700, C1qb, Micos10, Gm13031, Kif1b, Rere,
Gm13091, Vamp3, Zbtb48, Gnb1, Ccnl2, Perm1, Snhg26, Zfp512, Fam193a, Gm15650, Gm7854, Gm40304, Pgcka1, ENSMUSG00000106768, Gm22929, Cenpc1, Thap6, Rchy1, Mrpl1, Bmp2k, Thoc2l, Zfp605, Coro1c, Wsb2, Rasal1,
Gm15749, Sh2b3, Atp2a2, Kdm2b, Orai1, ENSMUSG00000106555, Limk1, Polr2j, Lrwd1, Alkbh4, Pilra, ENSMUSG00000106435, Chlsn, Lfng, Gm43378, Zdhhc4, ENSMUSG00000089889, Fam220a, Smim10l3, Bri3, Lnx2, Polr1d, Brca2, Bet1, Tmem106b,
Gpr85, D830026I12Rik, Rbm28, Lrguk, Skap2, Gm44077, Retsat, Elmod3, Pole4, Cct7, Nfu1, Mitf, Edem1, Kdm5a, Gm44260, Clec4d, ENSMUSG00000107600, Gpr162, Tapbpl, Ccnd2, Gm43635, Cracr2a, Olr1, Smim10l1, Gm17089,
Gprc5a, H4c16, Gm43969, Ptpro, Irag2, Etfrf1, Dnai7, Gm44086, Tarm1, Ppp1r12c, Isoc2a, Rps5, Chmp2a, Nop53, ENSMUSG00000093249, C5ar2, Mill2, Irf2bp1, Ercc1, Tomm40, Gm16184, Gm53033, Dedd2, ENSMUSG00000108523, B9d2,
Psmc4, Supt5, Samd4b, Proser3, Mir9769, Hspb6, Lin37, Haus5, Gm21982, Usf2, Gm17077, Cebpg, ENSMUSG00000108333, Pop4, Gm28453, Ap2a1, Snrnp70, Gtf2h1, Hps5, Blm, Gm39043, Ctsc, Ankrd42, Gm37008, Gm33882,
Atg16l2, ENSMUSG00000110195, Or52k2, Trim30a, Gm45885, Gm22504, Rpl27a, Ctr9, Gm45614, Xylt1, Vps35l, Eef2k, Arhgap17, Katnip, Gtf3c1, Ino80e, Setd1a, Gm44674, Sec23ip, Plekha1, ENSMUSG00000086108, Acadsb, Ikzf5, Fam53b, Fuom,
Pgghg, Gm44776, Snapc2, Gm7461, Gm6410, ENSMUSG00000096957, F10, Tm2d2, Gm10689, Gm45238, Nsd3, Gm45411, Erlin2, Tti2, Snord13, Mak16, Fgf20, Micu3, Mir7666, Pcm1, Psd3, Nr2c2ap, Tmem161a, Kxd1, Ccdc124,
Map1s, Colgalt1, Tecr, Calr, ENSMUSG00000087685, Dhps, Dnaja2, Mt2, Mlkl, Irf8, Gm20406, ENSMUSG00000064450, Casp1, Dcun1d5, Dync2h1, Zfp558, Vps26b, Ncapd3, Msantd2, Hyou1, ENSMUSG00000111088, Mpzl3, Poglut3, Isl2, Gm17226,
Arid3b, Hexa, Celf6, ENSMUSG00000111232, Zfp609, Rab8b, Lactb, Adam10, Slc17a5, Ibtk, ENSMUSG00000103715, Gm10634, Mthfsl, Atp1b3, Slc25a36, Gpx1, Ccrl2, Fbxl2, Cmtm6, Praf2, Ebp, Cybb, Cdk16, Slc25a5, Nkrf,
Thoc2, Mmgt1, ENSMUSG00000105367, F9, Irak1, Mir718, Mir5132, Tasl2, Diaph2, Tceal8, Sms, Vcpip1, Gm39590, Eya1, Ly96, Phf3, Bend6, Plekhb2, Vwa3b, Mrpl30, Mitd1, Il18rap, Tpp2, Slc39a10, Stk17b,
Mpp4, Cd28, Fastkd2, Mdh1b, Rpe, Lancl1, Xrcc5, Tmbim1, Tuba4a, Dock10, Gm38130, D2hgdh, Gm7967, Etnk2, ENSMUSG00000096712, Kdm5b, Arl8a, Tmem9, Gm15850, Gm26979, ENSMUSG00000103152, Ivns1abp, Swt1, Trmt1l, Soat1,
Prdx6, Prrc2c, Ppox, F11r, Ncstn, Copa, Dusp23, Opn3, Chml, Lin9, ENSMUSG00000089429, Fbxo28, Gm48614, Bclaf1, ENSMUSG00000069713, Calhm6, Traf3ip2, Cd164, Snx3, Ccdc138, Tbata, Hk1, Hk1os, Vps26a, Srgn,
Ddx50, Pttg1ip, Arhgap45, Cirbp, Ndufs7, Klf16, Fzr1, Glt8d2, Aldh1l2, Nuak1, Gm47962, Bltp3b, Gm48521, Atp2b1, ENSMUSG00000112544, Mdm2, ENSMUSG00000112711, Coq10a, Ube2d-ps, Pold2, ENSMUSG00000084280, Hus1, Fancl, Sptbn1, Bod1,
ENSMUSG00000045877, Irgm1, Ifi47, Carinh, Trim11, 2310058D17Rik, Mrpl55, 2610507I01Rik, Shmt1, Trim16, Tvp23b, Gas7, Pfas, Borcs6, Eif4a1, Plscr3, Gm12316, Sgsm2, Mir22hg, Prpf8, Vps53, Glod4, Mrm3, Abr, Tmigd1,
Phf12, Supt6, Sdf2, Unc119, Adap2os, Ccl7, Slfn5, Slfn3, ENSMUSG00000083161, Slfnlnc, E230016K23Rik, Wfdc17, ENSMUSG00000084666, Lhx1, Cltc, Hlf, Nfe2l1, Sp2, Pgap3, Dnajc7, Nkiras2, Hexim1, ENSMUSG00000106014, Ern1, Sumo2,
Wbp2, Rnf157, Eif4a3, Endov, A930037H05Rik, Hgs, Arl16, Mcrip1, Ldah, Rock2, ENSMUSG00000113669, Rnaseh1, Adi1, Hbp1, Immp2l, Mettl28, Srp54a, Prorp, Pygl, F730035M05Rik, Pcnx4, Cox16, Med6, Gstz1, Pomt2,
Sel1l, Galc, Gm47439, Ndufb1, Ifi27, ENSMUSG00000113478, Zbtb42, Cdca4, Gm35413, Zscan12, H2ac13, H2bc13, H3c1, ENSMUSG00000085603, Serpinb6a, Smim13, Edn1, Nhlrc1, Card19, Spin1, B4galt7, Idnk, Gm48295, Habp4, Zfp457,
Gm17039, Gm28044, Zfp953, Zfp729a, ENSMUSG00000114923, F2r, ENSMUSG00000113631, Gm48138, Hmgcr, Gfm2, Nsa2, Smn1, ENSMUSG00000098836, ENSMUSG00000099323, Mir1904, Il6st, Ccno, Mir449c, Cdc20b, Top2b, Ube2e2, Dnajc9, Pofut4, Plau, Ap3m1,
Adk, Anxa11, Slmap, Hesx1, Eaf1, Mettl6, Dlgap5, Gm49156, Pnp2, Mir686, Sdr39u1, Pspc1, Zmym2, Gm4240, Polr3d, Mir320, Lcp1, Zc3h13, Akap11, Dgkh, Uchl3, Spry2, Nipbl, Amacr, ENSMUSG00000115641,
Trio, Vps13b, Ywhaz, Gm22488, Fam91a1, St3gal1, ENSMUSG00000093387, Gpaa1, Gm22107, Tab1, Aco2, Phf5a, ENSMUSG00000116338, Atxn10, Zbed4, Tubgcp6, Ncaph2, Lmf2, Yaf2, Ccnt1, ENSMUSG00000091050, Rhebl1, Dazap2, ENSMUSG00000097093, Calcoco1,
Pde1b, Coro7, Gspt1, Mir1945, Gm49517, Ube2l3, Gm18335, Gm49684, Scarf2, B3gnt5, A930003A15Rik, ENSMUSG00000099233, Gm49598, 2510009E07Rik, Dgkg, AU015336, 4632428C04Rik, Lsg1, Ppp1r2, Gm15729, ENSMUSG00000086324, Kpna1, Gm49662, Eaf2, Hcls1,
Spice1, Cep97, Gm22422, Ifngr2, Gm49722, Hmgn1, Get1, A630089N07Rik, Igf2r, Gm53023, Pgp, Antkmt, Gm16278, Pgap6, Phf1, Cuta, ENSMUSG00000089622, Gm26549, Pram1, H2-K2, H2-K1, Tsbp1, ENSMUSG00000082103, Lsm2, ENSMUSG00000073415,
4833427F10Rik, Flot1, Or5v1b, Pla2g7, Vegfa, Pex39, Ccnd3, Satb1, Fem1a, Vapa, Ndufv2, Rab12, Cdc42ep3, Gemin6, Cox7a2l, Rbbp8, Gm50069, Cabyr, Garem1, ENSMUSG00000092124, Apc, Matr3, Paip2, Gm50163, Ndufa2,
Ik, Hars1, Hars2, Spry4, ENSMUSG00000118257, Yipf5, Srfbp1, Csnk1g3, Gm33732, Isoc1, Pdgfrb, Ppargc1b, Pmaip1, Poli, Gm17943, Rpl17, Gm23301, Gm26202, Snord58b, Gm26014, Kmt5b, Yif1a, Fosl1, Ccdc88b, Stip1,
Cox8a, Stx5a, Tex54, Tmem179b, Incenp, ENSMUSG00000118100, Gm50324, Gm50346, Psat1, Rfx3, Rcl1, Hectd2, Cpeb3, Cep55, ENSMUSG00000069554, Frat2, Chuk, Atrnl1, Frmd4a, Psd4, Nelfb, Ndor1, Tmem203, Uap1l1, Tmem141,
Snapc4, Med27, Ptpa, Golga2, Swi5, St6galnac6, Ttc16, Ptrh1, Psmd5, Gm13448, Cd302, Gpr155, ENSMUSG00000087176, 4930440I19Rik, Zc3h15, Madd, Fjx1, Cat, Fam98b, Gm13986, Thbs1, Gpr176, Pak6, Rad51, Rmdn3,
Snap23, Slc28a2, Gm14009, Ttl, Gm14029, Il1a, Gm25703, Idh3b, ENSMUSG00000082044, Cds2, AU019990, Plcb1, Csnk2a1, Rab5if, Tgm2, Sack1d, Elmo2, Ptpn1, Osbpl2, Gmeb2, Gm37647, Mir7008, Mccc1, Mccc1os, Afg2a,
Nudt6, Hspa4l, Ift80, Smc4, Map9, Tlr2, Fhdc1, Gm38313, Gatb, ENSMUSG00000085527, Cct3, Tsacc, Smg5, ENSMUSG00000093390, Clk2, Cks1b, Rab13, Rps27, Ctss, H2ac21, Gm15444, ENSMUSG00000106431, H3c15, ENSMUSG00000093507, Lrig2,
ENSMUSG00000105659, Dram2, Cept1, Csf1, Gstm5, 4933431E20Rik, Taf13, Sec24b, Rpl34, Gm42997, Gm43351, ENSMUSG00000104903, Clca4b, Gm25627, ENSMUSG00000083186, ENSMUSG00000055216, Nsmaf, Plekhf2, Virma, Otud6b, Rmdn1, ENSMUSG00000078772, Ube2j1, 4933421O10Rik, Aptx,
Dctn3, ENSMUSG00000096974, Exosc3, Coro2a, n-R5s185, Snx30, Tmem268, Spata6, Atp6v0b, Gnl2, Trappc3, Adprs, Tmem234, Eif3i, Gm23845, Tmem200b, Gm12992, Gm50475, ENSMUSG00000077323, Gm28872, Rab42, Snora73a, Snhg3, Gpatch3, Gpn2,
Pafah2, Gm13006, Necap2, Fblim1, Ctrc, Phf13, Rpl22, Gtpbp10, Abcf2, Mir671, Nub1, Tmem214, Cgref1, Abhd1, ENSMUSG00000101678, Gtf3c2, AI839979, Gm43852, Pisd, Sh3bp2, Gm42507, Slc2a9, Med28, Wdr19, Gm43323,
Gm42569, Nup54, Gm33370, Gm33100, Cops4, ENSMUSG00000087786, Slc10a6, 1700016H13Rik, Gm35315, Gtpbp6, ENSMUSG00000106191, Gm37028, P2rx7, A930024E05Rik, Ndufa12-ps, Clip2, Bud23, Dnajc30, Sh2b2, Gm43703, ENSMUSG00000093344, Fscn1, Cyth3, Zkscan5, 2210417A02Rik,
ENSMUSG00000087647, ENSMUSG00000085264, ENSMUSG00000098767, Fam3c, Impdh1, Klhdc10, 8030453O22Rik, Trbv1, Gm38276, Malsu1, Npy, Rmnd5a, Chmp3, ENSMUSG00000107406, Usp39, Vamp5, Mat2a, Particl, Gm17034, Loxl3, Dok1, Mthfd2, Dguok, Pcyox1, Gm44292,
Aplf, E230015B07Rik, H1f10, Gm5577, ENSMUSG00000106591, Gata2, Sumf1, Arl8b, Gm22591, Gm43963, Pparg, Gm44079, Mkrn2, Tmem40, Gm43863, Il17ra, Clstn3, Lpcat3, Akap3, 9330179D12Rik, Fkbp4, Gm10069, Cd69, Gm43914, Klra5,
Gm19434, Smco3, C2cd5, ENSMUSG00000085658, Klhl42, Caprin2, Gm15931, Rpl28, Zfp954, Bbc3, Arhgap35, Gm44589, Apoc2, Gm16174, Ceacam19, Gm20479, Sptbn4, Eif3k, Ggn, AI987944, Gm17102, 2610021A01Rik, Rpl13a, Trpm4, Nipa2,
ENSMUSG00000087178, Klf13, Mef2a, Gm44738, AU020206, Rlbp1, 2900076A07Rik, Zfand6, 2610206C17Rik, Ddias, Prcp, Capn5, Thap12, ENSMUSG00000086477, Arrb1, Fam168a, Trim12a, Gm15133, Pik3c2a, ENSMUSG00000108461, Pdzd9, ENSMUSG00000108935, Igsf6, Rbbp6, ENSMUSG00000108452,
Il21r, Lat, ENSMUSG00000108382, Mvp, ENSMUSG00000064429, Zfp771, Sephs2, Rnf40, Cfap119, 5830432E09Rik, Pwwp2b, Gm14376, Timm44, Tnfsf13b, ENSMUSG00000085573, Cln8, Rab11fip1, Gm29243, Dusp4, Tnks, ENSMUSG00000054247, AI429214, B430010I23Rik, 2500002B13Rik, Tmem192,
Gm45242, Zfp963, Ssbp4, Use1, Gm45820, Rfx1, C330011M18Rik, Fbxw9, A230103J11Rik, Bbs2, Psme3ip1, Rspry1, Kifc3, Fbxl8, Fhod1, Ctcf, Terf2, Mir7075, Vac14, Exosc6, Znrf1, Zfp1, Cmip, 6430548M08Rik, Gins2,
ENSMUSG00000097773, 2810013P06Rik, Tcf25, Gm26759, Tmem123, Cep295, Fbxl12, Ubl5, Raver1, ENSMUSG00000086016, ENSMUSG00000111497, Tmed1, Gm48796, Nectin1, Dixdc1, Prmt2ip, Scamp2, Edc3, Kif23, Oaz2, Snx1, Gm47047, Gm29164, Snhg5, Bcl2a1a,
Slc9a9, Pccb, Amotl2, Nudt16, Pik3r4, Dcaf1, Qars1, ENSMUSG00000025646, Nbeal2, Cnot10, Gorasp1, Ttc21a, Ano10, Clcn5, Plp2, Hdac6, Was, Rpgr, Fundc1, Uba1, Hprt1, Vma21, Slc6a8, ENSMUSG00000015290, Slc10a3,
Fam90a1b, Apoo, ENSMUSG00000085314, Gm14902, Snx12, Pgk1, Btk, Tsc22d3, Acsl4, Huwe1, Eif1ax, Gm15818, Rpl7, Neurl3, Creg2, ENSMUSG00000099576, Nabp1, Satb2, ENSMUSG00000087022, 1700066M21Rik, 4930558J18Rik, Clk1, Wdr12, Nrp2, Ptprn,
Sp140, Armc9, Ptma, Nppc, Gm15374, Cops9, Ppip5k2, B230216N24Rik, Zcchc2, Gm7160, ENSMUSG00000101791, Rassf5, Srgap2, Fam72a, Ppfia4, Nav1, Gm4258, Gm37101, Niban1, Smg7, C230024C17Rik, Rabgap1l, Snord78, Gm23212, Tnfsf4,
Slc19a2, Mgst3, Gm37030, Ndufs2, Ly9, Igsf8, Gm37145, Slamf8, Ifi211, Gm38169, Mir6904, Hhat, Cr1l, ENSMUSG00000101621, Rab32, Fuca2, Txlnb, Gm20655, Tbpl1, Arg1, ENSMUSG00000112758, Rnf146, Gm48671, ENSMUSG00000112332, Man1a,
Gm16998, Fabp7, Eif4ebp2, Egr2, Itgb2, Plpp2, Ptbp1, E130317F20Rik, Med16, ENSMUSG00000095023, Gpx4, Mex3d, Atp8b3, Rexo1, Dohh, Cry1, Ccdc38, Ndufa12, Ube2n, ENSMUSG00000111981, Nap1l1, Rap1b, Tmbim4, Gm38289, Sros1,
Mir8104, Os9, Cnpy2, Erbb3, Rps26, Ormdl2, Sarnp, Bloc1s1, Rnf185, 8430429K09Rik, Ogdh, C1d, B3gnt2, Stk10, Kcnip1, Lsm11, Trim41, Gm12187, Gjc2, Or2b11, Flcn, ENSMUSG00000087249, Rai1, Aldh3a2, Pik3r6,
Tnfsfm13, Tnfsf12, Asgr2, Psmb6, Mink1, Xaf1, Wsb1, AU040972, Cct6b, Zfp830, Pex12, Ccl5, Appbp2os, Appbp2, Rnft1, Dhx40, Trim37, Gm11491, ENSMUSG00000098943, ENSMUSG00000105025, ENSMUSG00000099291, ENSMUSG00000104856, Tob1, Slc35b1, Gm29477,
Spop, Arl5c, Cdk12, Hdac5, Mir8101, Gm11722, Amz2, ENSMUSG00000086733, Abca6, ENSMUSG00000085985, Gprc5c, Grb2, Gm11745, Tnrc6c, Tmc8, Tepsin, Ndufaf8, Oxld1, Ccdc137, Mrpl12, Slc25a10, ENSMUSG00000086929, Slc16a3, Metrnl, Eipr1,
Nampt, Stxbp6, Gm22973, Arid4a, 3110056K07Rik, Srsf5, ENSMUSG00000112880, Zfyve1, Zfp410, Gm47484, Fbln5, Cpsf2, Syne3, ENSMUSG00000097081, Siva1, ENSMUSG00000113830, ENSMUSG00000106325, Ighv8-13, Gm48888, Sugct, Zscan26, ENSMUSG00000105014, H3c10, Hfe, Ripor2,
Gm22330, ENSMUSG00000114665, Pak1ip1, A730081D07Rik, Cks2, ENSMUSG00000113737, Zfp748, 9430065F17Rik, ENSMUSG00000089827, Zcchc9, Scamp1, ENSMUSG00000114414, Rnf180, Smim15, Plk2, Ncf2-rs, ENSMUSG00000093034, Pbrm1, Tmem273, Gm21010, Cgrrf1, ENSMUSG00000061510, Gm37194, Rnase2a, Psmb5,
Cebpe, Pabpn1, Dcaf11, ENSMUSG00000053588, Dhrs1, Nop9, Cryl1, Phf11b, ENSMUSG00000114948, Kctd9, Cdca2, Dmtn, Rcbtb2, Wbp4, Mbnl2, Tm9sf2, ENSMUSG00000085615, Tmtc4, Selenop, Ttc33, ENSMUSG00000087532, ENSMUSG00000114998, ENSMUSG00000115161, Zfp706, Gm26766,
Gm49077, Oxr1, Ebag9, Rnf139, Gm49356, ENSMUSG00000101167, Zfat, Chrac1, Vps28, Lrrc24, C030006K11Rik, Tnrc6b, Cyb5r3, Mcat, Siral2, Gm22818, Mir6958, Sbf1, Pus7l, Irak4, Tmbim6, Galnt6, Aaas, Gm36246, Hmox2,
Alg1, Pmm2, Tmem186, Gm49960, Mpv17l, Pdxdc1, Abcc1, Zdhhc8, Eif2b5, Atp13a3, Tfrc, Arhgap31, Gm29686, Zbtb11, Nit2, ENSMUSG00000097876, A930006K02Rik, Gm49625, Itsn1, Setd4, Pigp, Ttc3, Brwd1, ENSMUSG00000117289, Tagap,
Ppp2r1a, Zfp677, Zfp52, Zfp760, Snord60, Rab26os, Zfp598, Nudt3, Mapk14, Tbc1d22b, Tmem217, Tmem217b, Gm28052, Ccdc167, ENSMUSG00000117434, U2af1, Zfp811, Gm26693, Slc39a7, Rxrb, Gm20427, Btnl2, Gm20461, Prrc2a, Gm17705,
Lst1, Gm16181, Gtf2h4, Or5v1, ENSMUSG00000118642, Rcan2, Ppp2r5d, Rpl7l1, Ubr2, Treml4, Zfp119a, Alkbh7, Khsrp, A930002H24Rik, Dreh, Gm41611, Fam98a, Gm19689, Mtpap, Svil, Osbpl1a, Slc25a46, Reep5, Hspa9, Pura,
Gm50397, Tcerg1, Ythdc2, Ap3s1, Atg12, Cd74, Arhgef37, Cidea, B430212C06Rik, Gm50209, Gm10524, 1810055G02Rik, Gm36608, Gm50327, Tbc1d10c, Ppp1ca, Gm50230, Mir6985, Syt12, Peli3, Tmem151a, Ap5b1, Atg2a, Eef1g, Anxa1,
1110059E24Rik, Abhd17b, Ric1, Minpp1, Gm54639, Fas, Pcgf5, Mms19, Ubtd1, Poll, Dpcd, Cuedc2, Gm16298, Sephs1, Gm13261, Otud1, Gm13375, Enkur, Thnsl1, Gm13563, Notch1, Zer1, Ntmt1, BC005624, Usp20

Transcription factor: Atf3 (activating transcription factor 3)
